XCR1 (Homo sapiens): relations recorded in curated interaction databases

XCR1 interacts with PLEKHF2 (IntAct/BioGRID) [PMID 32296183]; PSMD14 (BioGRID) [PMID 30745168]; XCL1 (HPRD) [PMID 9632725]; XCL2 (HPRD) [PMID 9632725].